Organism: Homo sapiens
Source: Alliance of Genome Resources disease annotations
Evidence codes: IAGP association of genotype and phenotype

Associated genes (1):
- PROS1 (protein S): implicated, IAGP

Disease: autosomal dominant thrombophilia due to protein S deficiency
A protein S deficiency characterized by reduced serum protein S levels and recurrent venous thrombosis that has material basis in heterozygous mutation in the PROS1 gene on chromosome 3q11.1.
Identifier: DOID:0111900
Synonyms: hereditary thrombophilia due to protein S deficiency, autosomal dominant; THPH5
Parent terms: is a autosomal dominant disease; is a protein S deficiency
